Organism: Homo sapiens
Source: Probes & Drugs

Targets (5):
- KDM4E (lysine demethylase 4E): biochemical pActivity 4.65
- MAPT (microtubule associated protein tau): biochemical pActivity 4.47
- MEN1 (menin 1): biochemical pActivity 5.1
- ALDH1A1 (aldehyde dehydrogenase 1 family member A1): biochemical pActivity 5.4
- KMT2A (lysine methyltransferase 2A): biochemical pActivity 5.1

Compound: PD229295
